Organism: Mus musculus
Source: MSigDB 2026.2.Mm, Mammalian Phenotype Ontology

Members (141):
- Kcnk15 (potassium channel, subfamily K, member 15)
- Cacna1g (calcium channel, voltage-dependent, T type, alpha 1G subunit)
- Pde10a (phosphodiesterase 10A)
- Chrna3 (cholinergic receptor, nicotinic, alpha polypeptide 3)
- Htra2 (HtrA serine peptidase 2)
- Kctd12 (potassium channel tetramerisation domain containing 12)
- Atp1a2 (ATPase, Na+/K+ transporting, alpha 2 polypeptide)
- Stmn2 (stathmin-like 2)
- Scn1a (sodium channel, voltage-gated, type I, alpha)
- Lrrtm3 (leucine rich repeat transmembrane neuronal 3)
- Gabbr1 (gamma-aminobutyric acid type B receptor subunit 1)
- Mbp (myelin basic protein)
- Thrb (thyroid hormone receptor beta)
- Gpr156 (G protein-coupled receptor 156)
- Tfap2a (transcription factor AP-2, alpha)
- Kalrn (kalirin, RhoGEF kinase)
- Ccr10 (C-C motif chemokine receptor 10)
- Mdga2 (MAM domain containing glycosylphosphatidylinositol anchor 2)
- Bckdk (branched chain ketoacid dehydrogenase kinase)
- Lpin1 (lipin 1)
- Grxcr1 (glutaredoxin, cysteine rich 1)
- Fgfr1 (fibroblast growth factor receptor 1)
- Etv1 (ets variant 1)
- Slc6a3 (solute carrier family 6 (neurotransmitter transporter, dopamine), member 3)
- Scn8a (sodium channel, voltage-gated, type VIII, alpha)
- Scn1b (sodium channel, voltage-gated, type I, beta)
- Tecta (tectorin alpha)
- Myo6 (myosin VI)
- Grid2 (glutamate receptor, ionotropic, delta 2)
- Cd86 (CD86 antigen)
- Cdr1os (cerebellar degeneration related antigen 1, opposite strand)
- Tafa4 (TAFA chemokine like family member 4)
- Kcnc1 (potassium voltage gated channel, Shaw-related subfamily, member 1)
- Myzap (myocardial zonula adherens protein)
- Nefm (neurofilament, medium polypeptide)
- Cdh23 (cadherin related 23 (otocadherin))
- Madd (MAP-kinase activating death domain)
- Kit (Kit proto-oncogene receptor tyrosine kinase)
- Pacsin2 (protein kinase C and casein kinase substrate in neurons 2)
- Chrna9 (cholinergic receptor, nicotinic, alpha polypeptide 9)
- Espn (espin)
- Prx (periaxin)
- Als2 (alsin Rho guanine nucleotide exchange factor)
- Slc26a5 (solute carrier family 26, member 5)
- Kcnk18 (potassium channel, subfamily K, member 18)
- Arhgef9 (CDC42 guanine nucleotide exchange factor 9)
- Fig4 (FIG4 phosphoinositide 5-phosphatase)
- Gdap1 (ganglioside-induced differentiation-associated-protein 1)
- Mecp2 (methyl CpG binding protein 2)
- Kcnk3 (potassium channel, subfamily K, member 3)
- Kcnma1 (potassium large conductance calcium-activated channel, subfamily M, alpha member 1)
- Sox2 (SRY (sex determining region Y)-box 2)
- Dnm2 (dynamin 2)
- Kcnh6 (potassium voltage-gated channel, subfamily H (eag-related), member 6)
- Hcn3 (hyperpolarization-activated, cyclic nucleotide-gated K+ 3)
- Hcn2 (hyperpolarization-activated, cyclic nucleotide-gated K+ 2)
- Scn2a (sodium channel, voltage-gated, type II, alpha)
- Emx2 (empty spiracles homeobox 2)
- Kcnn3 (potassium intermediate/small conductance calcium-activated channel, subfamily N, member 3)
- Atp2b2 (ATPase, Ca++ transporting, plasma membrane 2)
- Mpz (myelin protein zero)
- Cry1 (cryptochrome circadian regulator 1)
- Baiap3 (BAI1-associated protein 3)
- Cacna1a (calcium channel, voltage-dependent, P/Q type, alpha 1A subunit)
- Nos1ap (nitric oxide synthase 1 (neuronal) adaptor protein)
- Kcnab1 (potassium voltage-gated channel, shaker-related subfamily, beta member 1)
- Lrrk2 (leucine-rich repeat kinase 2)
- Nfkb1 (nuclear factor of kappa light polypeptide gene enhancer in B cells 1, p105)
- Kcnmb4 (potassium large conductance calcium-activated channel, subfamily M, beta member 4)
- Scn11a (sodium channel, voltage-gated, type XI, alpha)
- Hspb8 (heat shock protein family B (small) member 8)
- Kcnk9 (potassium channel, subfamily K, member 9)
- Hnrnpu (heterogeneous nuclear ribonucleoprotein U)
- Slc17a8 (solute carrier family 17 (sodium-dependent inorganic phosphate cotransporter), member 8)
- Gsg1l (GSG1-like)
- Slc6a4 (solute carrier family 6 (neurotransmitter transporter, serotonin), member 4)
- Trpv1 (transient receptor potential cation channel, subfamily V, member 1)
- Cntnap1 (contactin associated protein-like 1)
- Sbf2 (SET binding factor 2)
- Ank3 (ankyrin 3, epithelial)
- Kcnn2 (potassium intermediate/small conductance calcium-activated channel, subfamily N, member 2)
- Morc2a (microrchidia 2A)
- Kcnmb2 (potassium large conductance calcium-activated channel, subfamily M, beta member 2)
- Gabrb3 (GABRB3, gamma-aminobutyric acid type A receptor subunit beta 3)
- Ndrg1 (N-myc downstream regulated gene 1)
- Otos (otospiralin)
- Trpc5 (transient receptor potential cation channel, subfamily C, member 5)
- S1pr2 (sphingosine-1-phosphate receptor 2)
- Phf6 (PHD finger protein 6)
- Shisa9 (shisa family member 9)
- Slc16a3 (solute carrier family 16 (monocarboxylic acid transporters), member 3)
- Tcf4 (transcription factor 4)
- Hcn1 (hyperpolarization activated cyclic nucleotide gated potassium channel 1)
- Tectb (tectorin beta)
- Eps8l2 (EPS8-like 2)
- Anxa11 (annexin A11)
- Kcne3 (potassium voltage-gated channel, Isk-related subfamily, gene 3)
- Pax8 (paired box 8)
- Fgd4 (FYVE, RhoGEF and PH domain containing 4)
- Kcnj11 (potassium inwardly rectifying channel, subfamily J, member 11)
- Ryr2 (ryanodine receptor 2, cardiac)
- Hspg2 (perlecan (heparan sulfate proteoglycan 2))
- Kcnt1 (potassium channel, subfamily T, member 1)
- Usp7 (ubiquitin specific peptidase 7)
- Cacna1i (calcium channel, voltage-dependent, alpha 1I subunit)
- Scn5a (sodium channel, voltage-gated, type V, alpha)
- Chd7 (chromodomain helicase DNA binding protein 7)
- Scn4b (sodium channel, type IV, beta)
- Kcnc2 (potassium voltage gated channel, Shaw-related subfamily, member 2)
- Bsn (bassoon)
- Scn9a (sodium channel, voltage-gated, type IX, alpha)
- Kcna2 (potassium voltage-gated channel, shaker-related subfamily, member 2)
- Phyh (phytanoyl-CoA hydroxylase)
- Tnnt2 (troponin T2, cardiac)
- Rgs14 (regulator of G-protein signaling 14)
- Pmp22 (peripheral myelin protein 22)
- Nf2 (neurofibromin 2)
- Cfap276 (cilia and flagella associated protein 276)
- Gria4 (glutamate receptor, ionotropic, AMPA4 (alpha 4))
- Ccl2 (C-C motif chemokine ligand 2)
- Il6st (interleukin 6 signal transducer)
- Cngb1 (cyclic nucleotide gated channel beta 1)
- Rem2 (rad and gem related GTP binding protein 2)
- Myo7a (myosin VIIA)
- Whrn (whirlin)
- Scn10a (sodium channel, voltage-gated, type X, alpha)
- Gjd2 (gap junction protein, delta 2)
- Pdc (phosducin)
- Slc12a5 (solute carrier family 12, member 5)
- Nup155 (nucleoporin 155)
- Tspan7 (tetraspanin 7)
- Oprm1 (opioid receptor, mu 1)
- Cacna1d (calcium channel, voltage-dependent, L type, alpha 1D subunit)
- Park7 (Parkinson disease (autosomal recessive, early onset) 7)
- Atp1a3 (ATPase, Na+/K+ transporting, alpha 3 polypeptide)
- Klhl18 (kelch-like 18)
- Mir96 (microRNA 96)
- Dync1li1 (dynein cytoplasmic 1 light intermediate chain 1)
- Kcna1 (potassium voltage-gated channel, shaker-related subfamily, member 1)
- Trip12 (thyroid hormone receptor interactor 12)
- Otoa (otoancorin)

Gene list: MP_ABNORMAL_ACTION_POTENTIAL
change in the electric response of a nerve or other excitable tissue to its stimulation
Exact source: MP:0005402
